ZNF100 (zinc finger protein 100)
Homo sapiens, ChEA3 tissue library, heart

Content: genes co-expressed with the factor in samples of this tissue

Co-expressed genes (300):
CEP135, DCAF16, ZNF486, SANBR, ZNF440, CEP76, INIP, POC1B, ZNF724, TMEM68, TYW5, RP11-484L7.2, ZNF544, ZNF253, THADA, EYS, RPAP2, PRKD3, NPAT, NEIL3, SGK3, ZNF677, SLC35E3, ZNF585A, MTBP,
CEP295, MCF2L2, ANKRD36B, C12orf76, ATP10B, CCDC125, ZNF765, GTF2H2, ZNF439, NT5DC3, GOLGA2P5, FAM161A, AP1G1, REXO1L1P, FNTA, TNFRSF9, PRDM7, RPS6KA5, TRIQK, ST7L, SEC14L6, POLQ, ADH4, NIBAN3, GSG1,
SPAST, SGO2, MMS22L, TAF8, SPINK9, ARHGEF39, NEK2, CEP41, RP11-386I23.1, RP11-526A4.1, GCNT3, ACBD7, GADL1, BRCA2, PLEKHD1, ZNF556, ASB7, USP33, SMCR8, GALR1, DCDC1, GALK2, NRDE2, MRE11, TSPAN19,
NTRK3, ZNF114, ZBTB40, ELAPOR1, LRTOMT, SLC36A4, B3GALT1, RIMKLBP2, NAV3, SLC27A5, NME6, ZNF260, ZNF566, SLC51A, INPP5F, RP11-402K9.1, MIPOL1, USPL1, CLCN2, ZNF320, CFAP74, ACAP2, PPP6C, ARHGAP8, CATSPERG,
SDCCAG8, CASP8, ZNF419, AP003068.18, ACTG1P9, KCNAB3, USP54, ZSWIM1, CLLU1, PSMD12, KIF18B, AK7, KLK10, HERPUD2, ZNF83, DYNC2LI1, SDR42E1, TENM1, ZFR2, SLC7A14, SPATA21, LAX1, PCDHA9, ANKRD36BP2, ORC4,
KB-1980E6.2, REL, RBMXL1, RP11-820K3.3, ANKMY1, ZNF493, MANSC1, ACER3, MPZL3, DAB1, STAR, GSDMA, SLC9A4, HMGB1P8, FBXO24, ARSK, ETF1P2, RP11-52B19.10, PROSER3, TEX101, SLC26A8, RP3-499B10.3, POLN, CCL28, CNBD2,
SCML4, BRPF1, AC083899.1, RGS8, MDS2, SPATA31C1, GCM1, GIMAP2, MAP3K15, DDX25, FAM9B, C5AR2, SULT1C4, MZB1, RP11-270M14.1, RP11-345J4.3, AC008686.1, MROH8, ALG11, DISP1, RPL21P135, TTPA, TDRD12, KPNA5, SLC38A11,
EEF1A1P4, GNG3, IFT20, RP11-586D19.1, RP13-130D24.1, ABCC2, TGFA, KRT18P59, CHIAP2, TP53AIP1, APOBEC3G, C4orf36, MRI1, KCNV2, CIROZ, EVPL, KLF2P4, UPP2, UGT1A10, RP11-1016B18.1, PDILT, TTC19, CACNA1B, USP9YP3, PNPLA1,
HSP90AA2P, CRYBB2P1, OTOA, FAM111A, SWSAP1, GFRAL, CPB2, RAET1E, COQ7, ARHGAP42P4, CAMK1G, RP11-331G2.6, SHC1P2, RP11-334E6.2, AGGF1P3, RP11-160H12.3, PATE1, RAET1K, GAPDHP20, CKAP2P1, SLC6A11, SLC25A38P1, PPP1R26P2, RP11-98P2.1, KRT8P11,
OTOG, FUT3, FAM90A24, RPSAP69, DDX6P2, AC007551.2, RP11-294C11.8, ZNF33CP, SPC25, RP11-28O3.1, RP11-15H7.2, OR7D1P, SIGLEC21P, RP11-72M10.8, OR11H6, KRTAP5-5, AC009518.2, OR14C36, OPN1MW, DUX4L19, PKMP5, KRT76, CD70, AP1S3, RPSAP5,
P2RX3, TNRC18P3, THAP5, RRP8, UBASH3A, RPS11P6, DUSP19, DHODH, FRMPD2B, EED, ZCWPW2, BMP8B, CTD-3105H18.18, TSSK1A, MS4A4E, TMEM45A, CFAP46, RP11-80H18.3, PSG6, ADARB1, ZNF652, KCNC2, RNF212, UGGT2, CNTN1,
IL1R2, MUC20P1, TULP2, FCGR3B, GPN2, AC141586.5, CD101, RNASE10, SLC19A3, MUC13, FAM241A, KCNJ10, FHDC1, RP11-212P7.1, TMEM191C, DEF6, EMC4, SLIRP, NDC80, FRMPD1, MPPED1, STAP2, IKBKE, RP11-347C12.3, EFCAB11
